Compounds and their targets, Probes & Drugs
Organism: Homo sapiens

Voxilaprevir: NS3 (inhibitor; drug target)
GS-9256: NS3 (inhibitor; drug target); GAG-POL (inhibitor)
SOVAPREVIR: NS3 (inhibitor; drug target); GAG-POL (inhibitor)
PARITAPREVIR: NS3 (inhibitor; drug target); GAG-POL (inhibitor)
PSI-6130: NS5B (biochemical pActivity 4.25)
PD202389: NS5B (biochemical pActivity 4.26)
N4-Hydroxycytidine: NS5B (biochemical pActivity 4.3)
PD140266: NS5B (biochemical pActivity 4.52)
PD140260: NS5B (biochemical pActivity 4.6)
cordycepin: NS5B (biochemical pActivity 4.66); ADORA1 (biochemical pActivity 4.99); TIM23 (biochemical pActivity 4.85)
PD140248: NS5B (biochemical pActivity 4.82)
PD140243: NS5B (biochemical pActivity 5.0)
Cordycepin Triphosphate: NS5B (biochemical pActivity 5.06)
PD140256: NS5B (biochemical pActivity 5.1)
PD140245: NS5B (biochemical pActivity 5.19)
PD220910: NS5B (biochemical pActivity 5.24)
GS-441524: NS5B (biochemical pActivity 5.25); REP (inhibitor); L (inhibitor)
PD017579: NS5B (biochemical pActivity 5.26); PNP (inhibitor)
PD140259: NS5B (biochemical pActivity 5.3)
PD140265: NS5B (biochemical pActivity 5.3)
PD243706: NS5B (biochemical pActivity 5.35)
PD005395: NS5B (biochemical pActivity 5.51)
PD140247: NS5B (biochemical pActivity 5.52)
PD140258: NS5B (biochemical pActivity 5.52)
WAY-336874: NS5B (biochemical pActivity 5.65); IMPA1 (biochemical pActivity 4.55); NS1 (biochemical pActivity 6.5)
SOFOSBUVIR: NS5B (biochemical pActivity 5.68)
PD004361: NS5B (biochemical pActivity 5.7)
PD140251: NS5B (biochemical pActivity 5.7)
PD140255: NS5B (biochemical pActivity 5.72)
PD212681: NS5B (biochemical pActivity 5.75)
PD140249: NS5B (biochemical pActivity 5.77)
PD053537: NS5B (biochemical pActivity 5.8)
JTK-109: NS5B (biochemical pActivity 5.85)
PD140246: NS5B (biochemical pActivity 6.0)
PD140250: NS5B (biochemical pActivity 6.0)
PD140254: NS5B (biochemical pActivity 6.0)
PD208582: NS5B (biochemical pActivity 6.03)
PD140244: NS5B (biochemical pActivity 6.05)
PSI-352666: NS5B (biochemical pActivity 6.12)
PD140264: NS5B (biochemical pActivity 6.16)
